Relations of Homo sapiens DNAJB9 in MSigDB transcription factor motif sets, through Pathway Commons

DNAJB9 has its expression controlled by ARNT; ELK1; FOXJ2; GABPA; GABPB2; MYC; MYCN; NRF1.